GO term: polytene chromosome
Species: Sus scrofa
Database: Gene Ontology annotations
Description: A type of chromosome in a polyploid cell, formed when multiple copies of homologous chromosomes are aligned side by side to give a giant chromosome in which distinct chromosome bands are readily visible.
Identifier: GO:0005700
Parent terms: is a chromosome
Aspect: cellular component
Evidence codes: IBA biological aspect of ancestor

Genes annotated directly (1):
- KMT5A (lysine methyltransferase 5A): is active in, IBA
